TGIF1 (TGFB induced factor homeobox 1)
Homo sapiens, TFLink, small- and large-scale evidence

Targets (3):
- ENC1 (ectodermal-neural cortex 1)
- SERPINE1 (serpin family E member 1)
- SOX3 (SRY-box transcription factor 3)
